Gene list: HCT-116
Species: Homo sapiens
Database: Harmonizome dataset COSMIC Cell Line Gene Mutation Profiles
Description: Human colon colorectal carcinoma cell line from a male organism. Human colon carcinoma cell line; established from the primary colon carcinoma of an adult man. (BRENDA Tissue and Enzyme Source Ontology, BTO_0001109)
Set type: cell line
Association: gene-cell line associations by mutation of gene in cell line
Measurement: gene mutation by data aggregation

Genes (2962):
CLCNKB, NUMB, ATAD3C, LANCL1, MTAP, TOX, LONP2, LRRC31, CRB1, CABIN1, FOCAD, POGK, AGFG1, ZNF540, STYK1, HTR3D, PRDM15, SMC3, ZNF558, ALKBH7, PRADC1, STAU1, RASGRF1, KIF5B, SYCP2,
POM121L2, ZNF358, ZMYM4, RBM17, B3GLCT, H3C1, JAG1, CACNA1E, BICC1, ARHGEF10L, FBXW4, MAP3K8, TUBA3E, COASY, WNT11, ATP2A2, PKHD1L1, AP2A2, ADCY6, RABGAP1, PIGO, ZNF577, FSCB, SDC1, NLGN2,
BLZF1, KNTC1, SPTBN1, CA2, SLC25A38, OR2G6, ZNF585A, CGN, OTUD5, PRCP, RBM44, VWA2, AIPL1, AMIGO1, NCOR1, POLE, CNKSR1, KAT5, UGT1A8, RERE, SPATA18, GORAB, SH2B3, ZSWIM6, AKR1D1,
TCF7L1, PLS3, RILP, CDR1, MUC12, PAX7, NFKBIZ, MS4A6A, VCL, DDI2, ARHGEF11, ARNT2, SYTL2, ITGB1, DACH1, PTPN13, POM121L12, KIR3DL1, LONRF1, DOCK2, LMX1A, WAPL, ABCG5, ZNF608, BAIAP3,
CYP4F2, MCM3AP, FLVCR2, SEMA4G, CLGN, ING1, RPS6KA5, CXCR6, POTEI, ADD2, SPTAN1, TSG101, PRR11, OXSR1, PAPPA, FBXO41, OR2H2, GOLIM4, DAB2IP, HS3ST3A1, GNPAT, ENDOD1, SMAP2, ULK2, NXPE3,
DNAAF3, RNPC3, TMEM175, FAAH, MYO15A, USP15, MYOD1, AGBL3, GXYLT1, ADAMTSL1, HORMAD2, GPRC5B, NBEAL1, ATG4B, ANAPC1, MAPK9, R3HDML, ABCC8, SLC2A8, FBXL4, TOP3A, WBP1, LNPEP, PDZRN4, UGP2,
MACF1, TEP1, TACO1, CIMIP2A, PALM2AKAP2, LRRN3, SLC7A10, PTPRB, ZC3H18, DEPTOR, SPP1, TTC14, MYO5A, ATP6V1A, GJB3, NPAS3, MAP1LC3B, PREX2, UBASH3A, DDX1, BEST2, MUS81, MED12, STAT1, PRSS36,
SLX4, LDB1, GPX4, CAMSAP1, DIRAS3, EPHB1, TRPV6, TRIP10, SLFNL1, MTA2, PDE4A, USP49, FLYWCH1, ZNF689, TRMT6, PDIA4, TENM4, FDXR, TMEM198, INSIG2, CPAP, ZKSCAN8, OR51F2, OR52A1, CEP170,
NOTCH3, CD4, CCNF, SNUPN, NHSL3, PLEKHO2, RAB11FIP2, MC3R, EML6, CYTIP, ERCC5, EHMT2, ABCA6, LRR1, TGFBR3, RAG2, CUL4A, ZNF830, FAM171A1, PKD1L1, HRNR, ITGA1, RIPPLY3, NXPH3, MMP10,
LRRC53, CCN5, MINDY1, WDR19, AK7, PPFIA4, NEU4, PSMC4, SYT13, FCAMR, C8B, PPP1R9A, CEMIP, ZNF662, AKAP4, RPN2, HBS1L, SLC4A1, DNM3, ERICH6B, TPK1, CDH26, ZNF707, MKI67, PNPLA4,
DCP1B, DEAF1, KAT2A, HERC6, ANKRD30B, DNAH1, RFX4, DNAH7, POLR2A, CREBBP, HFM1, KCNIP2, ADTRP, PEF1, ZWILCH, GTF3C5, CGAS, EID3, DLGAP5, SLC5A1, VEGFB, PLG, MDN1, PRPF18, CEP350,
TLE6, RNF113B, NDUFA12, YLPM1, DHRS7B, PRODH2, SBF1, TTLL12, APOA1, VWDE, GPI, CACNA1A, NANS, SGTA, SEMA6A, LCN10, WDR53, MS4A7, FBLN5, COL22A1, STAT5B, MMS22L, PHKA1, CBFA2T2, LAMA1,
BSDC1, MYOM2, KCNA4, RGL1, YTHDF3, KLHL29, PRRC2A, ZSWIM8, FAT3, DVL1, RBM25, TRIM13, RPRM, MCF2, SNTG2, FN1, HELB, ATXN7, MUC2, SOX2, TGM7, PDZD2, MEOX1, PCDHB3, PSTK,
CNIH1, DOLPP1, TFPT, FCGBP, TRIM35, TMPRSS5, WRAP53, GNAQ, DEPDC5, FAM227A, MYL4, TMEM150C, A4GALT, SCNN1G, PCDHB1, ABL2, LMLN, FRY, IWS1, SEPTIN9, HDAC1, UROS, CEP70, UBAC2, DOK3,
OR5A1, ERI2, SUGT1, EPYC, LRP1, YJU2, ASNSD1, ESM1, DAPK1, TNC, PPP1CC, SCN1B, DST, PLRG1, CASP2, PHF14, ABCA2, GRM3, MX1, DAZL, DHX40, STK25, RALGAPA1, DENND6A, OPLAH,
RIF1, GGCT, OR5AC2, TENT5C, WDR81, ISOC1, SEMA4D, PPM1D, UGT1A4, THBS2, BCKDK, BPNT2, ATOX1, PSD3, PUM3, SLC9B1, PER3, PLCL1, SORL1, NSUN5, OR2AE1, CRYZL1, COL4A6, MAFK, GHR,
ZMYM2, PREP, USP32, MCAM, WBP11, FOXN1, ELOA2, CSMD2, CARMIL3, BRWD3, UGT1A5, FREM2, SKIC2, IL2RA, IL1R1, EFR3A, DNAH17, RSPO1, KANK2, CORO2A, CROT, SOWAHB, ABCC9, AGRN, TMOD1,
PRCC, WWC2, ACSBG2, SLC2A1, ANGPTL3, COQ5, CPT1C, ICA1L, MTMR7, ZNF655, DZIP1, MARCO, LDHAL6A, PWP2, LZTS3, HR, ATP13A3, CDH1, THRA, PPOX, ARMC5, USP47, TRPV3, UPF2, RNF43,
GNRHR2, NFATC4, PPL, P4HA2, IFNLR1, GFRA2, PHAX, RORA, MLH1, GALNT10, CCNA1, TOGARAM1, LIMA1, TRIM26, UBR4, NPEPPS, PDCD10, MRPS16, PLA2G4C, MAP6D1, ZNF106, DMBT1, P2RY10, KLF5, JAK1,
CYP4F22, OR51H1, CRNN, ZNF568, SLC9A4, STMN4, PAX1, CD163L1, SNX7, ASB12, EVI2B, PRKDC, MAP4K5, NHSL1, ZNF768, ANKRD13C-DT, REV3L, PPIL2, ADGRB1, NLRC3, CHD3, SCN7A, DZANK1, PJA2, ZNF317,
RPGRIP1, CHL1, TRPV4, ZNF135, ADGRG5, ZSWIM4, TESK2, ZNF117, HCN1, RARS1, STAB2, NDN, ZNF142, AVPR1A, C3, EEF2KMT, ARHGAP32, NR3C1, NLRP9, TULP4, MTR, MCHR1, ZNF573, DOCK8, DEGS2,
MAP3K2, LARP1, KIAA1755, CMTM5, ALG1, GSDMC, MAP9, BCAM, PRF1, ODC1, PCSK7, FAM114A1, SULT2A1, HOXA2, FAM53B, CWF19L2, SAMD7, EEF1D, RBM23, CA8, COPS8, XPO6, PCNT, CFHR5, FASN,
ASIC3, PAX6, TRIP11, SGSM2, PRDM1, RPS6KL1, HTR5A, PLEKHG3, RCN2, TMEM132E, ETFBKMT, SIPA1, PCDHB5, OR3A3, TAP2, RAPGEF5, PRKAR2A, ANKRD20A4P, MYT1L, ZBTB18, CCT8L2, CDH15, KRT32, ATP11A, GLT1D1,
SLC45A3, ING2, ARFGAP1, PLCG1, PEAR1, PPP2R1A, KIDINS220, CDC42SE2, HHAT, KRTAP10-7, ADGRV1, COL1A2, DAGLA, KANSL1, HCAR1, LRRC15, SEC23IP, RHBDF2, FAT4, TIMM17B, GDNF, RNF169, MPP2, ESRRA, GRIK2,
PDP1, SEC24C, ELMO1, ZBTB7C, SLIT1, NSRP1, AKAP10, SCNN1B, CCR1, ITGA3, SEC14L1, MCM10, LMTK2, STAT2, KRTAP4-4, ARHGAP45, LRRN4, RNASEH1, CPNE1, RYR2, PSG9, TAPBP, GPR176, ZBED4, AXL,
LGR4, FTMT, RALYL, MICAL3, MRPL55, KCTD21, SLC9C2, RIGI, COL11A2, NUP205, ATP9A, TEAD2, PLPPR5, MMAA, PDZD9, HOXD8, STX4, PIK3CA, ZNF252P, MAP3K20, PLTP, COX7B2, ZNF430, SP2, TTLL5,
POTEH, TMEM86B, THBD, VPS13B, NRG3, FAT1, GTF3C4, EIF4A3, FGFR1, PNMT, DOCK3, ZFHX4, AARS2, SI, MEGF8, EDEM1, EGR1, EIF2B5, DYNC1H1, FAM178B, ZNF730, HPSE2, CDC40, COL5A2, ROBO1,
TRHDE, SLITRK4, ZFP91, CCT5, WRN, PCDHB8, CPNE5, TTC39A, SALL3, ZNF518A, ADRA1B, ALK, RGL2, PLAA, ROBO2, NSUN4, ANKRD55, CENPE, ZNF326, AGT, TXN2, CDCA2, YPEL5, PPP4R4, IL4,
CRADD, BIRC2, OR13C2, TBC1D9, VWA3B, CTNNB1, LYPLA1, PRMT3, TRIM58, TEC, OAS2, KIAA1217, PRKCB, STK39, LHFPL1, UBXN11, FAM135B, MVP, HBQ1, CCDC9, EFL1, SLC35F4, ESYT1, NAA40, SLC6A7,
APOB, CA5A, VMO1, TSPYL4, CYFIP2, OR2AJ1, PTPN21, ZMYND8, CLSTN3, NOS1, LRRIQ1, SARAF, ABCA12, VPS50, ZSWIM5, TEX10, MAST3, POTEJ, RORC, GOLGA3, YY2, UPK1B, QRSL1, DMTF1, MASP1,
TJP1, CSTF3, OR1M1, GNAS, TBC1D7, ADAMTS17, EIF4EBP1, LARS1, EHBP1, KIF9, TTC28, SMARCA2, PREPL, MELK, CDON, FGFR2, MTMR3, COL15A1, OR52E8, BCKDHB, TCERG1, ABI3BP, ENOX1, DSCAML1, IDS,
WDR73, SS18, PCDHA7, CRAMP1, LAMB4, ZNF506, TERT, PTPRJ, UPF3A, CDC73, PODN, TOX4, SV2A, KIF16B, PEPD, CPD, CRTAC1, HIPK2, LPP, MAP3K3, FAH, UQCRB, PNMA1, NFKB1, ENTPD2,
TIAM1, CLPTM1, IL21R, LUZP2, LMF2, TG, RINT1, KLHL41, XKR6, PIK3R3, CHST6, ERCC4, TSPAN10, MYO9B, FBXO45, LHCGR, DPEP3, SIN3B, TDRD6, CALML5, NOTCH1, DISP1, VAV3, PNPT1, HEXIM2,
TTC6, ZFP36, FOXP4, GLG1, GBP1, NEUROD4, SLC11A2, CBLN1, TNK2, HNRNPLL, CNKSR2, TTC39C, SLC46A2, USP28, DDX4, PDS5A, RACGAP1, SLC38A6, KIAA1549, LUC7L3, NSUN2, PTGS1, AGO2, SEC31B, RIBC1,
YIF1A, ARHGEF4, DEK, RNF135, KLF7, FABP7, NDST4, STEAP3, MOCS2, PDLIM7, CDC45, LRRC14, MROH7, ZNF268, UTP18, SLC2A11, NAT10, CPSF1, PIGB, ZDHHC17, KIAA1614, POM121, GMIP, PODNL1, NACC1,
CAPG, ADSL, ST8SIA2, SOBP, SLC10A7, RFTN1, TNFRSF9, GZF1, MCTP2, FABP1, NALF1, PKD1L3, ADAMTS9, KIRREL1, RGPD3, FHOD1, FCSK, ZNF584, DQX1, KCTD20, PAXIP1, CACNA1S, SPTB, MRC2, FURIN,
SEMA6B, FHL5, ZNF835, TNXB, ALPK1, LPIN2, CA14, SH2D4B, COL5A3, GALNT2, TRPC7, FOXF2, RPL22, PSG3, MYO1A, ACBD4, PCNX3, ADNP2, SLC5A11, FAM181A, MSH2, CFAP44, DYRK4, ABHD8, ELF5,
GCSAM, NECAB2, ST6GALNAC1, CNNM4, FREM1, CHST15, ACKR5, ZNF649, RAB42, ALAS1, CEP44, RGP1, ACSBG1, ATP4A, ST3GAL6, WRAP73, SPOCK1, ARHGAP10, SOX30, CECR2, NRXN1, SNX18, SUSD6, TBCK, PARD3B,
TUBA1A, SETX, ING4, ADARB1, GFI1B, SLC34A2, HSPG2, SMURF1, MAP2, CROCC, ACTL6A, OR2L3, CARM1, MN1, ESRP1, FLT4, AFF3, DYNC2LI1, SLC25A2, ATP1B1, ANK2, PIAS4, PAPPA2, CNGB1, SLC9A1,
BPGM, PRKD1, NAGPA, GPS1, AGK, AASDHPPT, GPR142, TCF20, GRM1, SRPX, ELOA3P, LOXHD1, ZNF148, PLEC, HDLBP, NUDCD3, TXNDC5, NLRP6, PCDHGB6, HIRA, PHC3, UMODL1, SPAG9, MST1R, GJB4,
PCDHA13, BICRA, PIWIL2, GNAZ, DCAF8, SSPN, EPB41, SMC5, MYOM3, SLC12A8, LYST, ADGRL2, CACNA1H, AEBP1, ZNF415, CACNA1G, MGAM, NAALADL2, ZNF365, ACO2, NAMPTP1, MC1R, NAMPT, NEURL1, KCNJ3,
TMEM98, ARHGEF38, MUC13, MXI1, ADAM12, ATP12A, SLMAP, IGSF9, ODAD4, ZNF789, PSMC5, MAGEE1, CNGA3, DNAH8, STC2, ASPM, LCN1, COL12A1, FER1L6, TUBB, MMP16, EXOC1, MCTP1, NRAP, OR10H2,
ZNF792, FCHSD2, ERCC6L, EFHC1, SPTA1, FAM168B, SIGLEC7, RIPK2, ANKS1A, PTH2R, SPECC1L, DCX, OVOL2, RNF175, NCOR2, NPTX1, FER1L5, ANKRD2, CADM2, MKNK2, MANBA, ZNF880, STAB1, CHML, H2BC7,
NHLRC2, PAPOLA, CD48, FHL3, TBX18, PPP1R12C, CNTN2, ABCA1, MYH7, PTRH1, SPOCK3, CUX2, STK11IP, SLC30A2, GIPC3, EXOC8, PROCR, SLC25A12, ATL1, RIN2, NMUR2, CDH16, TCEA2, CNOT2, BMF,
ZNF7, NOM1, GABPB2, SLC12A2, CCNY, KSR1, NOL6, SCAMP2, POLH, SIN3A, NRBP1, GTF2H1, LILRA6, DYRK3, USP41P, FOXB2, IFNA4, PHKB, KIF2B, OPRD1, SLC5A9, NEO1, PLEKHA6, DMXL2, OCA2,
F3, WDFY1, ADCY10, GPHN, SERPINI1, SBNO1, SWAP70, PCDH7, PLEK2, ATP6V1B2, TRAPPC8, RPTOR, OSBPL3, MYH7B, FBXL5, SMO, SOHLH1, IVNS1ABP, ASTL, OPRK1, CAMP, ZNF594, HDAC2, NOX5, ENTPD4,
MPP7, SV2B, STXBP2, RNF170, ARSJ, GNAT2, WDR64, CELSR1, ALS2, DCP1A, GPS2, ASB15, CHDH, GATA3, MMD, BCR, AASS, COX4I2, IQGAP3, CCDC73, LINS1, SFXN5, GPD1, FAM151B, XPO7,
PADI3, GRM7, BBS12, MED23, GIMAP5, MCCC1, KIF4B, GP6, ACTR8, PRKAG3, TMEM143, OTOG, LRP1B, SLC38A8, TAFA3, CSNK1G2, CEP68, STRADA, RFX7, KCNC1, TBC1D4, ANKS1B, ERMAP, CREB3L4, TLN1,
ABCD1, ZDBF2, SLC1A7, PPFIBP2, SHKBP1, VPS35, STRBP, CORO2B, UBE2F, ZDHHC8, MED1, OCEL1, GET4, CEP250, NAPRT, KCNT1, MTREX, MAGI2, SATL1, ANKRD11, DROSHA, EVPL, DICER1, ZZEF1, PPP1R13L,
UGGT2, ALOX12, SLC6A19, TARS2, RUNDC3B, CEACAM5, CCDC149, ZNF559, PCDHGB3, ADM2, MTBP, TENM1, NBPF9, KLHL22, NFATC1, CCDC180, HDAC6, IDH2, LLPH, OR5H1, NMRK1, OR2H1, EXPH5, PARP4, INSYN2A,
CASP4, SVIL, DOP1A, NCAPD3, ZNF823, SF1, MYCBPAP, CFAP184, TBC1D10B, SDK1, SUPT6H, SMAP1, ISLR2, TAF7, HTT, FNBP1L, NID2, UBFD1, AQR, BCL2L13, DNAH6, UNC13B, ITIH3, TPST2, PRKCG,
SLIT3, SHANK1, MAPK11, MYCBP2, ECD, INSRR, OR51B5, DNAH9, SCLT1, UPP1, FAM193A, DPYSL2, RNF6, RNPEP, BTN2A1, ADAMTSL4, ADGRL1, GTSF1, EBNA1BP2, NHS, PTDSS1, CHEK2, KAT2B, ABHD14B, POP1,
TTC38, ATAD5, LEP, GAA, CCDC80, NPY2R, GRHL2, ANKRD28, AHNAK2, PDE5A, KDM3B, MARF1, CYP8B1, MYOCD, LMAN1, RIBC2, LBR, FKBP15, VENTX, TDRD12, SLC6A1, HSPA2, WDR4, SHPRH, SLC26A9,
RAVER2, PAXBP1, SYPL2, ABL1, IDH1, CENPH, PEX6, PIWIL3, LHX5, DLL1, TUBB3, MEPE, DEPDC1, FLG2, BMPR2, REST, TAGAP, TARBP1, OR10AG1, RHOT1, SPI1, BTBD19, ZNHIT6, OR13D1, AKAP7,
EIF2A, LARGE2, ATRX, PLA2G7, UNC13C, UBIAD1, PLCB1, MEX3D, KCNA3, PADI2, NFYC, TRIM51, ZC3H12B, CHRND, EDARADD, ZFTRAF1, PTX4, PDE4DIP, MAN2B2, PDPN, ZNF214, SLC17A6, SMOC2, FRAS1, RALGPS1,
MAN2A1, CSK, CCDC60, ZNRF2, RNF217, WRNIP1, CBLL1, CALR, ECEL1, CHD7, FOXI1, TULP3, VPS33A, ITPR2, ZNF479, NLRP8, NARS1, SLC15A2, DUSP13B, WARS1, FRG1, IQGAP2, FAT2, FAM13C, RTL1,
LIMS2, H2AC8, WDR26, NR1I2, CDKN2D, LPO, SMG8, NISCH, TRAPPC5, PLA2R1, GPR179, CELF2, OPA1, ZNF335, SH3TC1, CUL9, ARHGEF37, MEI1, FBN2, FAM76B, IL22RA1, THBS1, GRK4, PARD6B, SPNS2,
SLC39A1, ARHGAP27, FAM131B, KCNH8, PALS2, CDKL5, MRTFA, DOCK11, ZNF426, SH3BP1, PCDHB11, ZNF614, NOL9, FBN1, RPS6KC1, OTUB1, HMGXB3, SERPINF2, FADS3, AMZ2, ZC3H3, DNAJC6, PTPRT, KCTD18, HCRTR1,
PRKCI, PWWP2A, NIBAN1, PLEKHA5, QSER1, ARPP21, UGT2B10, ADGRL4, RUNX1, OR2A14, ADAMTS10, TAS1R3, TBX15, RIPK3, USP40, MUC5AC, CEP76, ADAD2, H2BC3, DDX46, IGSF21, B3GNT4, AQP5, FAM193B, RWDD2B,
PLXNA1, ERBIN, FGFBP1, BMPER, TCHH, NDST2, PHLPP2, COL7A1, RCOR1, GRAMD4, CELSR3, CLCA1, TRIM44, UNC5D, JPH2, PPM1N, EXOC4, FEZ2, GSX2, PFN4, SNX9, CHMP7, FCHSD1, ATP2A1, USH2A,
ACO1, ARHGAP23, ENGASE, L3MBTL2, ATIC, CDK14, UGT1A9, PLXND1, DLGAP1, EP300, DOCK5, CDC23, TUFT1, PDE8B, PLEKHG4, CTSD, SRSF6, LY6G6D, TMEM53, ABCA13, TANC2, NXPH4, ADAM21, CLIP1, IPO13,
PLK4, NIN, PICALM, MUC16, GPR152, SLC46A3, CMTM1, GPATCH8, ZNF460, GBF1, FAP, RXFP3, H2BC5, DIDO1, ATP23, RBM39, MERTK, SLC45A4, ARPC4, SEC61A2, COL4A3, CMIP, PDS5B, CRISPLD1, FAM167A,
CFHR3, FLT1, F5, ITPKC, RBM15B, DEFB104A, TMEM63A, CRHBP, GAB3, DYNC1I1, DISP2, CEP192, ADGRD1, SCAF8, EML5, ATRN, SET, CLCN3, RNF207, KCNMA1, LILRB5, KRT74, MATK, ADAP1, DCHS1,
ZNF816, SLC40A1, SLC16A14, NRCAM, SLC25A44, AFDN, KIF1A, TRIP12, KRTAP20-1, SIRT5, PSMD2, OR14C36, KIAA0825, ST3GAL3, KIF13B, DYTN, CCDC69, SLC30A8, PKD2L2, OSBPL1A, ASCC3, ROBO4, SPATS1, PSMA8, RIMBP2,
TBCE, TMX3, TCP10L, DHX36, CFAP100, PKN2, COPZ1, ANKLE1, TSKS, SLK, IREB2, SLC71A1, SLC23A2, HPS6, MCM9, HYAL4, CES5A, SNTG1, AJAP1, ZNF860, FNDC1, DYNC1I2, ZNF536, TRIM6, NAV2,
CIBAR1, LRRC75A, RAPGEF4, PCDHA11, CASP7, CACNA1I, SYCP1, ELF4, RUNX1T1, PTK2B, LOC81691, EEF1E1, RECQL, HTR1B, FASTKD5, GEN1, ARFGAP3, VWF, HMCN1, SLC44A2, DCTN2, LPIN1, ARMC6, SLC1A6, WWP2,
SAFB2, CABP7, TLN2, NPHP3, CAPZB, KIR3DL2, KLHL3, LMAN2L, MLNR, PPP1R10, OTOP1, BCOR, MTF1, NCOA2, TOM1L1, PCDHB7, PPP6R1, NALCN, CMYA5, GNPNAT1, NECTIN1, SEMA3E, ZBTB32, SPG7, ZFHX3,
VASH1, FDPS, PLXNA2, TRPC1, CAMSAP3, IPO7, LAMC3, KRCC1, ANKLE2, PARP6, ZNF616, TFCP2, TNFAIP6, CLSPN, VPS26B, LATS1, HSD11B2, UNC80, DLC1, COL1A1, MATR3, LY75, MAGI3, IL15RA, CACNG4,
ITGB4, CDX2, CELA2A, PPP1R26, STAT6, RHOBTB2, ARHGAP8, MYH9, ALKBH8, EDC4, FGF4, VPS13D, KCNJ16, CHD1, ITPKB, SPAG6, DAPK2, FAM53C, ARHGEF7, ARAP3, EPS8, CALHM2, MINAR1, ZNF350, TATDN1,
SCFD2, PIK3R4, CCDC74B, BRD8, DCTN1, PCDHA3, AGAP2, N4BP2, CHD4, MVB12B, LDLRAP1, ANTXR2, CDHR2, SIRT7, STRA6, PSMB5, COPS4, GTSE1, HSH2D, DOCK6, PIWIL4, ENOX2, INF2, SLC52A1, TOP2A,
OR6M1, SLC9A3, GRB14, WDR74, PINK1, CDKL2, ZFP69B, FHAD1, PFDN2, CEP128, TTF2, IQCB1, OR2J3, AP1B1, ST6GAL2, PRR12, GRIA4, BTG3, XYLT1, KCNB1, NF1, PDHA1, C1QL4, TM9SF3, MSRB3,
H2BC17, CLEC2D, NKRF, IQCH, CS, ICAM2, RBBP7, PIK3AP1, ZNF44, TRIOBP, FLOT2, RPP14, PIK3CD, NCKAP1L, OR5A2, SCN10A, CLCA4, OR8U3, COL24A1, NXF1, CHRNB4, MYH15, STIM1, TXLNB, GP5,
WDFY3, RRM2B, STON1-GTF2A1L, ZNF788P, NXPE4, NADSYN1, DDR2, NPAS2, TPX2, IFI16, APOBR, KPNB1, GTF2I, LONP1, FBXO16, SNX31, ABCA10, ATP2B1, BRCA2, PLCB3, NIBAN2, EPX, TDG, SLC25A45, DMAC2L,
SBF2, EYS, LRRC7, WSCD1, DSTYK, NUP188, TENM2, COG6, ING5, UTP20, PHF20L1, SDK2, SYNGAP1, INPPL1, ZNF433, USP1, MSTN, EGFLAM, OTOR, GPR18, ZFYVE21, MUC4, MUC5B, EHMT1, PPT1,
CTBP2, CSRNP2, ZNF66, NOL11, TMC2, TALDO1, ACCS, AACS, ZC3H13, THBS4, RNF40, MET, N4BP2L2, HYDIN, AFF4, TXNRD1, AFP, ZNF331, SLC13A5, ZNF492, ANGPTL5, NPVF, ITGA4, GGA2, VIPR2,
DAB1, NAGA, FAM133A, ZNF28, CCDC39, KDM2A, UNC13A, SLC27A2, MASTL, EIF4H, S1PR1, RHBG, TGFB1, PRKACB, NEBL, LCP1, POLI, ANGPT4, KIFC2, RASIP1, KANK3, SYNJ2BP, ZNF440, CSPG4, SYNE1,
PSMC6, OR5W2, GIGYF2, FHIP1B, ARHGAP35, ATP6V1D, PLEKHM2, SPOCK2, PLPP7, KCNK10, ZNF319, CARMIL1, RTN1, ZHX2, OR4K13, PLEKHB2, FAM110B, ABCC4, PHLDB1, FRMD4A, ARHGAP15, CYB561, SDHAF3, PDIA6, ZNF814,
PCDHGB4, NDC1, BIN1, NUB1, KIF26B, ZFP91-CNTF, RGS7, ESPL1, NFE2, USP21, AP3D1, CDK12, RAB3IP, PDZK1, PRR23A, DNAI7, TANGO6, AMY2B, IPO4, MAN1A2, IGSF9B, BTBD8, MCCC2, SLC5A7, VASP,
CRIPAK, USP45, FAM91A1, EIF2S2, SPAST, IGSF10, SYMPK, CLASRP, MARK3, RBMX, COL21A1, CCDC40, TNKS, TSPAN17, OBSCN, DLEC1, HTATSF1, DHRS9, TMEM141, KTN1, HAVCR1, AGPAT5, ARHGEF1, PRKAR1B, P2RX6,
SLC35A1, SLC15A3, TRANK1, SPEM1, BSN, TGM5, ABI2, RDH10, TMEM74, HSPA12A, PLBD1, CNGA4, BNC1, IP6K1, PCMT1, PACC1, ZNF600, PHF23, PEX7, ABCA8, PRSS45P, SZT2, VILL, LCOR, GCG,
EPG5, TXNRD3, LTN1, PCDH19, PRMT9, HNRNPK, EFCAB5, PIGN, GORASP2, PIGG, INPP5B, PLCB2, TBXT, CEP162, TMEM176A, NECTIN4, ZNF281, ZNF318, CD6, XIRP1, USP5, TCEAL9, TARS3, PTTG1IP, DRC10,
TTC33, CYP11B2, STH, WASH3P, DOCK10, ZNF18, EIF5B, MAP3K21, CRACR2B, ATF6B, BMP1, TESK1, CMA1, DRD2, IL1R2, HSP90AA1, KALRN, NUTM2F, VGLL3, DAAM2, FMO1, ZNF100, PIEZO2, MDM4, GDPD5,
ADAMTS19, AADACL3, IL10RA, PUF60, DGKG, CSPG5, NPSR1, CCDC125, DSCAM, CYP27B1, PPFIA3, HK2, ELFN1, SLC35A3, FHL1, SH2D7, RHPN2, CNTLN, AEN, NFASC, PSMB8, IL2RB, ATG7, CENPC, SASH1,
RBM42, PPM1F, FNBP4, ACE2, SMPD3, ESRRG, ARHGAP5, TNKS2, STAG1, DALRD3, BBS10, HECA, DPPA4, SLC39A4, FAM90A20, MANEAL, ITIH5, ABCA7, CD63, PKP2, BCORL1, FBXO47, NTRK3, TOP2B, EHD4,
KMT5B, SAP130, USP34, GJA5, SCN3B, PCSK2, FBXO8, ZNF71, EBF4, ANKRD33, KIF17, NAPG, MEAK7, SUPT3H, AKAP9, DENND4A, CPTP, MORC1, PCDHGA10, HDAC9, C2CD3, RBM6, ADAM20, DDX17, MSH6,
PLXNA4, PCDHGB2, TXNDC12, FANCA, USP29, CELA2B, DMRT3, PLBD2, RBM18, NAPSB, COQ10B, RAPGEF3, FAM168A, FGD5, TRIM42, TGFBRAP1, SNAPC2, USP36, GRID1, ANOS1, RANBP2, ATAD2B, GABRR1, SHANK3, ZNF839,
COL9A1, ADGRB3, WDFY4, KIF1B, LRP8, OR13G1, CHTF18, ENPEP, TMEM214, CNTN3, SMC4, MBD6, CDH23, GM2A, RAB3GAP1, PRAMEF2, ITGA10, LMTK3, LDB3, KRI1, LGALS9, FERMT2, ARRDC1, PCDHGB7, MAP1B,
ZNF800, MTHFSD, TINAGL1, NOL10, DDX21, OR52B4, HERC2, TNS2, SFTPA1, DENND2B, MTF2, CD36, DDIT4L, PCDH15, IER5, CNOT7, CD46, ANKRD30A, HTR4, FEM1B, VWA5B1, LRRK2, TMEM132C, EP400, NUCLEOLIN,
EPHA2, FUT3, TSPO2, TJAP1, KRT78, ZNF35, ABCG2, POU3F4, FRMPD1, UTP14A, ACSF2, SYNPO2L, DNAJB2, CCNB3, NLRP2, EXOSC7, WDR11, BIRC6, PPFIBP1, ZNF423, SMC2, TFE3, PRSS1, DGKZ, NOP14,
ACY1, H3C2, DPP6, ISM1, GPRASP1, PCDHGA12, NUDCD2, INO80D, LMO4, TJP2, DLX6, IPO9, SALL4, UBN1, TPPP, SHC2, SECISBP2L, MATN3, CR1, OVGP1, GON4L, GATA2, SLF1, ADCY8, STK32B,
CWH43, ATM, PRRC2C, SYNJ2, SIMC1, CACNA1F, CACNA1B, GPR149, MRM3, CBX8, PFAS, NABP1, MMP25, ACTA2, ZBTB12, SLC9A5, PPM1J, HNRNPC, FKBP9, TSPAN1, FBN3, COL6A2, ZNF516, NCOA1, LIN9,
DNAJC16, LIG1, COL17A1, FAM47A, CHPT1, IL12RB2, CXCR4, GSTA2, NCKAP5, BABAM2, SIRT6, PALLD, ECSIT, FZR1, FXR2, SIK2, ABCB4, ZNF20, CNTRL, ADAMTS2, CFL1, TMEM177, STPG1, AKAP1, MNS1,
COL6A3, IRX6, OTOGL, MYO1G, SYT8, ATP4B, PRIM2, SMARCA4, TOM1L2, ALLC, IMPA2, RGPD4, SCN9A, KIF14, PDLIM1, PCDHGA6, SULT1E1, FBXW10, PIKFYVE, OR5AR1, MYH13, GPR153, SRP54, ARFGEF1, UBR5,
LRRC46, GRIN2C, RTF1, CLIP4, NLRP5, NLRC5, RASL11A, OVCH2, CYTH4, VCAN, LRRK1, DMAP1, TMOD4, LPA, CLDN2, NACA, NSMCE4A, ZFP64, SLC25A52, LTBP4, ABCA5, RAD54L2, HADHB, ATP6V0D1, SLC49A3,
SV2C, SMCR8, METTL2A, MS4A14, ZNF567, SND1, MAD2L2, BDP1, UGT1A10, TWF2, DENND3, ALMS1, RHOXF2, FOXRED2, FUT1, KIF5A, CRHR2, ZNF385D, FMO4, SEZ6L2, ACACB, ACACA, ZFAT, OTOP2, PDE6A,
SIGLEC9, ROS1, SCYL1, PRPF3, KCNA5, ASXL3, ITGA6, ALPG, TSHZ2, ARHGEF5, TSHR, MBTPS1, MYO9A, LOXL1, ZACN, TRAPPC12, KLKB1, TRIM24, TSHZ1, CUEDC2, SMC6, UGT1A1, DCHS2, GGNBP2, DENND2D,
PARP8, C1RL, RYR3, MUCL3, SACS, METAP1, PPP1R13B, CCDC88A, ZNF804B, CHSY3, ITLN1, ANK1, MDGA2, ZNF618, SLC9A6, OR2T6, LCK, GGA3, JPT2, DLG5, GNL2, ATXN2L, PPARA, AKNA, ADGRE2,
TSHZ3, SYNE2, SORCS1, RNF19B, OR5B2, HOMER3, CD3G, ZNF429, ZMPSTE24, CA13, TNR, YBX2, ADCY9, SOWAHC, TNIK, RPS6KA1, SCRN3, ST6GALNAC5, BMS1, KLHL8, SEC16A, SLC4A11, ALDH7A1, SYT4, TRRAP,
ZFPM2, SLC25A47, IFT140, WDR5, TAPT1, LLGL2, KRAS, RAE1, WNK1, IARS2, ATG2B, DENND10, SHANK2, EIF2B1, DOCK7, ARIH2, NNT, DARS2, CENATAC, IMPDH1, PALS1, MRPL17, SLC3A2, AOX1, NCAPH2,
ADCY4, DENND4B, ARHGAP33, MAP3K4, OC90, UNC5A, FCRL2, OR5H2, MEX3C, HAX1, S100A1, HOXD3, GCNT2, PLD1, DLX1, ZNF92, OR1E2, CNTN5, TXK, WDPCP, SLC38A4, GRIA2, OR2T2, C1QC, IGSF22,
COG7, PCDHGA8, CHD8, ZNF680, GDI2, FGF7, KMT2D, DDX24, PCSK1, ZKSCAN2, MAPK8IP3, CTLA4, ZFHX2, STAG3, ENO4, TPPP3, PLIN4, LIMCH1, ANO6, RTL4, WNT2B, KAT6B, SNCG, BCL9, GNB4,
KIF27, TIMP4, SEC23A, PAK3, ERBB3, FAM110A, ALX1, FAM135A, ANKRD12, NEK10, SLC8A1, BRDT, CATSPERG, TP63, ADAM32, CYP20A1, OR2G2, QTRT1, TSC1, PTGR3, OSBP, SLF2, PRR14L, ZNF211, SLC71A2,
NLGN1, SIK3, KRT17P1, PGAP2, OTX1, PRTG, GSTP1, LUM, ALDH1A3, LONRF2, CPPED1, FMR1, CHI3L1, CLCC1, BLTP2, MATN4, GTF3C1, MTFR1L, CTC1, H2BC18, KDM2B, QKI, NOD1, CCDC43, SGCB,
ITGB3BP, RREB1, SNX33, TPRN, SCMH1, DNAH3, UGT2B7, POLR3B, NXPE2, RYR1, TAF1L, UGT1A3, USP53, ATOSA, SCAND3, PGBD5, RASAL3, CLIP3, MYH11, CELSR2, CALN1, LSR, CFTR, ODAD2, SH3PXD2B,
IZUMO1, ADGRF3, CLCN2, C6, SLITRK3, ABCB1, SSH1, AFG2A, DENND2C, ZNF451, ANKRD36, SFXN3, GOLGA2, WDR97, ZFP36L1, APBA1, SS18L1, GABRQ, KCNQ5, GAS7, PIP5K1C, PCDH1, MYL12A, PHF3, DNAJC7,
IL9, MYO7B, HPX, GFOD2, CSMD1, AHNAK, FLT3, OPN1SW, TUBGCP3, GPRC6A, POLM, KCNH6, MUC1, SRP19, ITGA9, DBH, LHX1, ZNF181, OR52N4, NPC1, MINK1, IGFBP3, RCOR2, GRPEL1, MCF2L2,
NFATC2, OOEP, SERPINA1, ACOX1, RABGEF1, DDX39B, TRAPPC9, TRMT61A, PDGFB, NUDCD1, DSEL, HERC1, SUOX, ANKRD50, MAP3K1, MAGI1, SYNE3, MTMR9, APCDD1, OR2L13, ANKMY1, INMT, MAP4K4, IFNAR2, CHCHD7,
FBH1, OR10V1, CHD5, CTNNBL1, ARHGAP44, CCT6A, SHMT2, NR1D1, HUWE1, TET3, SCAF4, NAPA, SLC4A4, PFKFB3, TDRD1, HNRNPUL1, FCN1, MAST2, NEDD8, SLC6A3, OBSL1, RBFOX1, RARB, GAPDH, RGS12,
OLFML1, SORBS1, NUP210L, JAKMIP1, LILRB1, SCN8A, TSPAN15, PPIP5K2, HTR3C, ARAP2, HOXD9, BCAR1, ERP44, PLA2G15, NUP88, RBM43, CCKBR, B4GALNT4, MYLK, CDH7, CTCFL, CR2, OR10A6, LCA5L, DGUOK,
MCM5, ADCY7, PTPN4, LRRC32, HABP2, CEP97, CCPG1, CACNA1D, HIVEP3, TBC1D10A, GRIN2D, ARFGEF2, COL4A1, UBE4A, LTB, SSX7, AHI1, PCDHA6, TRIM55, LRP6, PTX3, NUP214, IFT172, RAD23B, AXIN2,
MXRA5, MYO6, CFAP70, ZNF585B, COL27A1, SYTL3, OLFML2A, SCFD1, SCGB1C1, ISG20L2, GPSM3, PRR5-ARHGAP8, ABCB10, NWD2, DNAJC3, DNAH10, FAM124B, RBPJL, FZD7, CYP2R1, HSPB7, CLDN1, DNM2, UGT1A6, TTLL8,
TBC1D30, YIPF1, MTMR8, SLC25A17, NEU2, PARM1, ZBBX, LRIT2, HGSNAT, PCDH12, EVL, WDR88, RBM20, ZFPM1, GSG1, SETD2, CORO7, MSLN, LMBRD2, LUC7L2, HMGCLL1, PMP22, IFT46, CARMIL2, FREM3,
DUT, PLEKHH1, TMED3, ZNF98, OR10S1, TSSK6, ARL13B, SH3GLB1, TCF21, ABCC12, MAP1A, ANK3, KMT2C, PSMD14, NEK8, CD2, FRMD4B, PCSK5, ENPP2, MMS19, SGCD, MX2, FAM177A1, CUX1, RNF123,
SFMBT2, CILP, WHR1, RPUSD3, PAPLN, SPAG11B, BMAL2, CTH, DOCK1, PRKAA1, TRIM69, DNAJC2, KIF11, HECW2, DNAJB7, EPB41L3, GDF3, RIPOR1, RAB25, TIAM2, GPATCH11, DTNA, PPFIA2, TRPS1, GEMIN4,
ALOX15, ZKSCAN3, OR2T1, KDM4C, FOXC2, PCDHGA11, METTL23, ZNF257, TTN, GDF5, BRD1, TCIRG1, NCAPG, PRKN, RNF150, ATP2B3, ACAP1, MYRIP, NOX3, FBLN1, MEF2A, LPAR3, MYH3, KLF12, MYO18B,
BCL11A, SPAG4, TRPM3, SUGP2, TP53INP2, SLC26A4, BRD3, CEP131, PNMA8B, TPP2, WASF3, LAMA2, XIRP2, MUC19, PCLO, ZNF507, AFG1L, SPTLC3, NEB, GPR65, LRP2, NOTCH2, SUN3, POLQ, ADAM18,
SPATA6, PLAAT4, EPHA5, TAS2R39, CPT1B, NFAT5, HLA-DMA, KANK1, PLCH2, RIPK4, AK9, GREB1L, DDX60L, RAB35, PDGFRL, DDX11, CHAF1A, TRAF3IP3, MTO1, PRR19, JUP, WASHC4, IRF6, SLC39A9, FYB1,
CCDC66, COL6A1, CLPB, LGALS1, KRT75, TRIM46, ELN, KCNB2, NOS2, CHRNB2, ZNF462, BLTP1, CAMTA1, NUMA1, CIMAP1C, SCARA5, RSAD2, HSD17B7, METTL14, CEP20, STOX1, EML1, SYNRG, COL11A1, RPRD2,
ACHE, ADGRB2, CC2D2A, DCSTAMP, HELLS, FOXD4, BMP10, TIGD3, ALPP, UGT1A7, CCDC28B, TUSC3
